# GO0050691 regulation of defense response to virus by host

Organism: Homo sapiens
Source: miEAA, miRWalk GO mature

microRNAs (14):
- hsa-miR-92a-3p
- hsa-miR-21-5p
- hsa-miR-24-3p
- hsa-miR-192-5p
- hsa-miR-615-3p
- hsa-let-7b-5p
- hsa-miR-125a-5p
- hsa-miR-320a-3p
- hsa-miR-29a-3p
- hsa-miR-455-3p
- hsa-miR-375-3p
- hsa-miR-125b-5p
- hsa-miR-215-5p
- hsa-miR-26b-5p
